normal protein localization to actin cytoskeleton during vegetative growth
Schizosaccharomyces pombe, PomBase single-locus phenotype annotations

A cell phenotype observed in the vegetative growth phase of the life cycle in which the localization of a protein to all or part of the actin cytoskeleton is normal (i.e. indistinguishable from wild type).

Identifier: FYPO:0003441
Synonyms: normal protein localisation to actin cytoskeleton during vegetative growth
Parent terms: is a normal protein localization during vegetative growth

Genes whose perturbation gives this phenotype (2):
- rng8 (protein Rng8): rng8delta (deletion, microscopy) PMID:24798735
- cdc8 (tropomyosin): cdc8-110 (amino_acid_mutation, Not assayed or wild type, microscopy) PMID:11359928
